# GO0000228 nuclear chromosome

Organism: Homo sapiens
Source: miEAA, miRWalk GO mature

microRNAs (83):
hsa-let-7a-5p, hsa-let-7b, hsa-let-7b-5p, hsa-let-7c, hsa-let-7c-5p, hsa-let-7d-5p, hsa-let-7e, hsa-let-7e-5p, hsa-let-7f-5p, hsa-let-7g, hsa-let-7g-5p, hsa-miR-1-3p, hsa-miR-100-5p, hsa-miR-101-3p, hsa-miR-103a-3p, hsa-miR-106b-3p, hsa-miR-106b-5p, hsa-miR-10a-5p, hsa-miR-122-5p, hsa-miR-1226-3p, hsa-miR-1229-3p, hsa-miR-124-3p, hsa-miR-125b-5p, hsa-miR-1260b, hsa-miR-128-3p,
hsa-miR-1301-3p, hsa-miR-1303, hsa-miR-149-5p, hsa-miR-155-5p, hsa-miR-15a-5p, hsa-miR-16-5p, hsa-miR-183-5p, hsa-miR-185-5p, hsa-miR-186-5p, hsa-miR-191-5p, hsa-miR-192-5p, hsa-miR-193b-3p, hsa-miR-196b-5p, hsa-miR-203a-3p, hsa-miR-204-5p, hsa-miR-21-5p, hsa-miR-215-5p, hsa-miR-222-3p, hsa-miR-23b-3p, hsa-miR-24-3p, hsa-miR-26a-5p, hsa-miR-26b-5p, hsa-miR-27a-3p, hsa-miR-296-3p, hsa-miR-29c-3p,
hsa-miR-30a-5p, hsa-miR-30c-5p, hsa-miR-324-3p, hsa-miR-324-5p, hsa-miR-326, hsa-miR-328-3p, hsa-miR-331-3p, hsa-miR-335-5p, hsa-miR-338-3p, hsa-miR-342-3p, hsa-miR-345-5p, hsa-miR-34a-5p, hsa-miR-34b-3p, hsa-miR-34c-5p, hsa-miR-3620-3p, hsa-miR-370-3p, hsa-miR-373-3p, hsa-miR-375-3p, hsa-miR-425-5p, hsa-miR-449a, hsa-miR-484, hsa-miR-542-3p, hsa-miR-548b-3p, hsa-miR-590-3p, hsa-miR-615-3p,
hsa-miR-7-5p, hsa-miR-708-5p, hsa-miR-760, hsa-miR-877-3p, hsa-miR-92b-3p, hsa-miR-93-3p, hsa-miR-93-5p, hsa-miR-98-5p
